# xeroderma pigmentosum variant type

Organism: Homo sapiens
Source: GenCC gene-disease validity submissions

Genes (1):
- POLH (DNA polymerase eta): definitive (autosomal recessive, ClinGen) PMID:10385124 PMID:10398605; strong (autosomal recessive, Genomics England PanelApp); strong (autosomal recessive, Labcorp Genetics (formerly Invitae)) PMID:11773631 PMID:24130121; supportive (autosomal recessive, Orphanet) PMID:24130121; 2 more

Identifier: MONDO:0010214
